Organism: Rattus norvegicus
Source: miEAA, MNDR mature

microRNAs (1):
- rno-miR-31a-5p

microRNA set: Squamous cell carcinoma
